Organism: Caenorhabditis elegans
Source: Gene Ontology annotations
Aspect: biological process
Evidence codes: IBA biological aspect of ancestor; IDA direct assay; IEA electronic annotation

Genes annotated directly (7):
- aqp-2 (Aquaporin-9): involved in, IDA PMID:17229810; IBA
- aqp-11 (Aquaporin): involved in, IEA
- aqp-3 (Aquaporin-3): involved in, IDA PMID:17229810; IBA
- aqp-9 (Aquaporin): involved in, IEA
- aqp-4 (Aquaporin): involved in, IDA PMID:17229810; IBA
- aqp-10 (Putative aquaporin-10): involved in, IEA
- aqp-6 (Aquaporin): involved in, IDA PMID:17229810

Genes annotated directly: involved in, IBA (5):
aqp-5, aqp-1, aqp-12, aqp-8, aqp-7

GO term: water transport
The directed movement of water (H2O) into, out of or within a cell, or between cells, by means of some agent such as a transporter or pore.
Identifier: GO:0006833
Parent terms: is a fluid transport
